# 20-aldehyde-leukotriene B4 20-monooxygenase activity

Organism: Rattus norvegicus
Source: Gene Ontology annotations
Aspect: molecular function
Evidence codes: ISO sequence orthology

Catalysis of the reaction: 20-oxo-leukotriene B4 + O2 + reduced [NADPH-hemoprotein reductase] = 20-carboxy-leukotriene B4 + 2 H+ + H2O + oxidized [NADPH-hemoprotein reductase].

Genes annotated directly (1):
- Cyp4f18 (cytochrome P450, family 4, subfamily f, polypeptide 18): enables, ISO

Identifier: GO:0097259
Parent terms: is a monooxygenase activity
